# Rhinovirus infection

Organism: Homo sapiens
Source: DisGeNET, all sources
Class: Disease or Syndrome

Score 0.1 to 0.3 (9):
ICAM1 IFNA1 IFNA13 IL1B IL6 CXCL8 IL13 TLR3 CDHR3

Score below 0.1, mostly text-mined (193):
IFNB1, CXCL10, IFNG, TLR2, IL33, TLR7, IL5, IL17A, TNF, IFIH1, TSLP, COPD, IL1A, IL4, IL10, IRAK1, LDLR, MYD88, NOS2, PLAAT4, VEGFA, TLR8, MYDGF, ACBD3, IL25,
ORMDL3, CRK, MAPK14, DEFB4A, EIF4G1, GABPA, HNRNPD, HSPA5, ITGB2, NFE2L2, MAPK1, MAPK3, CCL5, CCL11, CX3CL1, TGFB1, AIMP2, GRAP2, ABCB6, AHSA1, RIGI, RNF19A, POLDIP2, TOLLIP, PELI1,
ROBO3, RSAD2, NLRP3, IFNL2, IFNL1, DEFB4B, ABCA1, ACTB, ADH5, ADRA1A, ADRA2B, AREG, ARG1, BCL2, BRS3, CAMP, CASP3, CAV2, CCR5, CRP, CYBB, DDIT3, DECR1, DUSP1, EDNRA,
EGFR, F10, FOXO3, MTOR, GAST, GALNS, GPR42, NR3C1, CXCL1, HLA-C, FOXA2, IFNAR1, IGF1, IGHE, IL4R, CXCR2, IL10RB, IL11, ILF3, IRAK2, IRF3, IRF7, ITGAL, ITGAM, ITGAX,
KLK1, KLRD1, LBR, LEPR, LSS, SMAD1, SMAD3, MBL2, MCAM, MEFV, MAP3K1, MMP2, MYLK, MYO5A, MYO5B, NCF2, NGF, NOTCH3, NT5E, OAS1, PCBP2, SLC26A4, SERPINA1, PI4KB, MAPK8,
PSMB8, PSMB9, PTAFR, RELA, RNASEL, CCL2, CCL8, SFPQ, SRSF3, SOAT1, SOD1, SOD2, SSTR4, ST2, SYT1, TXNRD1, VDR, VLDLR, XBP1, NR4A3, SOCS1, EIF4G3, RIPK1, TNFSF14, SQSTM1,
LPAR2, IL32, GDF15, ISG15, LRRN2, CXCR6, FASTK, DUSP10, DUSP12, ATF6, ICOSLG, SIRT1, IL17C, HPGDS, ICOS, TBX21, MBL3P, IRAK4, TDP2, FEV, LEPROT, GSDMB, DEFB103B, ACKR3, MAVS,
SMOC1, CRLF2, NOD2, GORASP1, WNK1, PAGR1, GSDMD, NLRC5, TRIM69, TICAM1, IFNLR1, BPIFA4P, NANOS2, MIR155, DEFB103A, NCF1, SNORA12, MUC5B

UMLS: C0276447
